Organism: Mus musculus
Source: Alliance of Genome Resources disease annotations
Evidence codes: IEA electronic annotation

Associated genes (1):
- Cep63 (centrosomal protein 63): implicated via orthology, IEA based on CEP63 (Hsa)

Disease: Seckel syndrome 6
A Seckel syndrome that has material basis in homozygous mutation in the CEP63 gene on chromosome 3q22.
Identifier: DOID:0070006
Synonyms: CEP63-RELATED CONDITION; SCKL6
Parent terms: is a Seckel syndrome
